# abnormal retina horizontal cell morphology

Organism: Rattus norvegicus
Source: Rat Genome Database, Mammalian Phenotype annotations

any structural anomaly of the laterally interconnecting neurons in the outer plexiform layer of the retina that connect rods of one part of the retina with cones in another part of the retina

Genes whose perturbation gives this phenotype (1):
- Cacna1f (calcium voltage-gated channel subunit alpha1 F): PMID:22634626

Identifier: MP:0006068
Synonyms: abnormal horizontal cell morphology; abnormal retinal horizontal cell morphology
Parent terms: is a abnormal sensory neuron morphology; is a abnormal retina morphology
